Set: abnormal intervertebral disk morphology
Species: Mus musculus (genes given as human orthologs)
Database: Harmonizome dataset MPO Gene-Phenotype Associations
Description: any structural anomaly of the cartilaginous and gelatinous structure found between vertebrae (Mammalian Phenotype Ontology, MP_0004173)
Link: http://www.informatics.jax.org/searches/Phat.cgi?id=MP:0004173
Set type: phenotype
Association: gene-phenotype associations from phenotyping studies of knockout mice
Measurement: association by various assays depending on phenotype

Genes (31):
ACAN ANKH BMAL1 CLEC3B COL2A1 ENPP1 FLNB GLG1 GLI2 GLRB HES7 HSPG2 KIAA1217 KY LASP1 MESP2 NCDN NELL1 NFIX NKX3-2 NPR3 PAX1 QRFPR ROR2 TBX18
TBX6 TBXT TP63 TRAF4 TWSG1 ZEB1
